Organism: Homo sapiens
Source: ChEA3 tissue library, colon
Content: genes co-expressed with the factor in samples of this tissue

Co-expressed genes (300):
SERPINE4P, AGGF1P7, CHEK2P4, AC092170.1, KRTAP9-4, RPEP5, CSTP2, OR13C4, KRTAP10-13P, CH17-39B16.5, RP11-79J24.1, ZNF285CP, AC079305.5, IFNA11P, AC008069.2, RP11-568A7.1, HMGN2P10, SALL4P6, PIEZO1P1, RP11-12D5.6, NPM1P13, RP11-1137G4.4, RP11-665C16.8, CH17-140K24.5, FLYWCH1P1,
PPP1R1AP2, RP11-813P10.2, RP11-632K21.6, OR7E109P, RP11-293B7.1, RP11-342F21.1, OR10R3P, TUBBP6, RP11-142L4.2, DIS3L2P1, RP11-472F14.4, GOLGA2P1, KRT18P55, RP11-216L13.16, GARIN6, CCND2P1, RBM22P3, HNRNPDLP1, MED15P4, STOML3, CH507-236L23.5, BATF3, RNASE12, AC062016.1, RP11-404J24.1,
PHKG1P4, RP11-796L2.1, RP11-480G3.1, RP5-1014O16.1, RP11-963H4.2, RP11-174O3.4, OR6U2P, FAM166AP9, OR4K17, KRTAP9-9, HSPE1P12, WBP1LP10, RPL7AP13, RP4-663N10.3, RP11-587P21.1, GRAMD4P1, FABP5P4, DUX4L4, DUX4L8, RP11-101K23.1, PRR23B, RP11-1094M14.1, BNIP3P31, MTCO1P30, RP11-510M2.8,
RP11-419C19.1, DPRXP7, DUX4L19, FAM90A23, RP11-478B11.2, OR2G6, OR2T27, MRPL57P8, RP3-352A20.1, OR5H8, XTBD1P1, CYP11B2, RP11-13L2.1, FRMD8P1, RP11-261B23.1, ZNF734P, HMGN2P39, CTBP2P3, PRAMEF4, RP11-363G10.3, C1orf185, OR5AR1, PHB1P17, OR51L1, ZNF114P1,
ASCL3, PPP1R26P3, ENPP7P13, KRTAP10-9, OR7E106P, RP11-476I15.6, SNRPG, PGGT1BP2, RP11-401G5.1, RBM22P7, RP11-168J5.2, CTC-457E21.7, RP11-1437A8.2, RP11-56L13.6, SNRPEP8, RP11-1281K21.9, SEPTIN14P24, AC013269.5, GPR78, RP5-905H7.10, AC073264.6, RP11-804M7.2, RP11-630H24.3, RP11-513D4.3, RP11-347H15.6,
SAPCD2P1, RP11-548K12.9, BHLHE23, AC008265.2, RP11-511I11.2, RP11-641A6.8, RPS3AP1, REXO1L3P, RP11-63K6.5, OR4C1P, LL22NC03-30E12.13, OR4R2P, MRPS33P4, KRT7, RP11-683L23.6, RP11-621H8.2, REN, USP17L18, RP11-432M8.7, RIMBP3B, EFL1P1, RP11-822E23.5, RP1-191J18.65, RP11-791G16.4, RP11-529P9.1,
RP11-583F24.3, OR10H5, CTA-292E10.7, ABC9-43961700F1.1, NTF6A, DRAXINP1, SMOX, RP11-529A4.5, RP11-573C10.1, RP11-578F21.10, RP11-313I2.5, RPL7P40, HSP90AB4P, CT47A12, RP11-23B7.4, RP11-221H10.1, KRT16P2, RP11-50O21.1, CTD-2611O12.6, OR5L2, RP11-1081L13.3, AC098817.5, RP5-937E21.1, RP11-621H8.1, MRPL52,
MTND2P7, RP11-300I6.5, OR4A19P, AC104772.1, FAM90A12, RPSAP59, RP5-1168A5.1, DUX4L26, PGAM5P1, IGFL1P2, DUX4L16, RP11-578O24.2, CTD-2593A12.2, RP11-547M24.1, KRTAP10-1, HNRNPCL3, RP1-225L15.1, OR2AP1, BMP15, FAM218BP, CH17-53B9.4, RP11-613E4.5, MTCO1P51, RP11-359P18.6, OR2AO1P,
GXYLT1P2, MTRNR2L7, UPK2, MED15P6, RP5-1108M17.5, PADI1, AKIRIN1P2, OR6J1, FOXN3P1, KRTAP12-3, RP11-45P22.2, RP11-1152B5.1, RP11-160C18.5, RP4-735N21.1, RP11-357J22.1, ELOA3P, RP11-989E6.1, RP11-279E1.1, MTCO2P8, MTCO3P42, MRPL12, BOD1P1, LAMTOR3P1, SLC25A3, GS1-111G14.1,
MTCO1P7, RP11-313E19.1, CTD-2008O4.1, RPS21P1, CT476828.20, CICP19, OR8B8, PTMAP5, AC018696.1, CTD-2269E23.4, RP11-585F1.8, KMO, OR8K5, CTD-2616J11.15, OR7E160P, RP11-1006G14.5, S100A14, NIP7, KRT13, LSM7, OPTC, RP1-107N3.1, OR4Q2, LENG1, RP11-591L14.1,
TBC1D3P4, NECTIN4, AL596220.1, RP11-93K22.7, PPL, RP11-108B14.1, NOBOX, EIF4G2, RP11-386I14.3, SPANXN5, AC087499.9, ATP6V0E1P3, ERAS, PWWP2AP1, RP11-638L3.2, TRPC6P1, EED, RP11-395C17.1, GOT2P1, STOML2, UBTFL7, OR2P1P, RP11-8L8.1, ANKRD54, RP4-775C13.3,
RP11-510M2.4, NELFE, CHCHD2, OR5M3, FOXR2, FTLP16, REXO1L6P, TRAJ56, TBC1D28, RP11-60C6.6, CH17-248H7.3, MRPL57P6, RPL36AP35, HMGN1P16, CT476828.21, CT476828.5, RP11-61D1.3, FKBP4P2, RP11-461O14.3, MRPS7, RP11-107P7.1, AP001331.1, GPR32P1, RP11-302K17.3, RP3-391O22.1

Transcription factor: FOXR1 (forkhead box R1)
